GO term: nuclear inclusion body
Species: Rattus norvegicus
Database: Gene Ontology annotations
Description: An intranuclear focus at which aggregated proteins have been sequestered.
Identifier: GO:0042405
Parent terms: is a inclusion body; part of nucleus
Aspect: cellular component
Evidence codes: IDA direct assay; IEA electronic annotation; ISO sequence orthology; ISS sequence or structural similarity

Genes annotated directly (8):
- Atxn1 (ataxin 1): located in, ISS; ISO
- Nbn (nibrin): located in, ISS; ISO
- Pabpn1 (poly(A) binding protein, nuclear 1): located in, IDA PMID:18255312; ISO
- Tpr (translocated promoter region, nuclear basket protein): located in, IDA PMID:11839768; IEA; ISO
- Stub1 (STIP1 homology and U-box containing protein 1): located in, IEA; ISO
- Nup153 (nucleoporin 153): located in, IDA PMID:11839768; ISO
- Ranbp2 (RAN binding protein 2): located in, IEA; ISO
- Nup98 (nucleoporin 98 and 96 precursor): located in, IDA PMID:11839768; IEA; ISO

Genes annotated directly: located in, ISO (5):
- Rad18 (RAD18 E3 ubiquitin protein ligase)
- Atxn3 (ataxin 3)
- Mnda (myeloid cell nuclear differentiation antigen)
- Nxf1 (nuclear RNA export factor 1)
- Slf1 (SMC5/6 complex localization factor 1)
